Organism: Xenopus laevis
Source: Alliance of Genome Resources disease annotations
Evidence codes: IEA electronic annotation

Associated genes (1):
- sumf1.L (sulfatase modifying factor 1 L homeolog): implicated via orthology, IEA based on SUMF1 (Hsa)

Disease: mucosulfatidosis
A sphingolipidosis that is characterized by leukodystrophy, ichthyosis, skeletal abnormalities and shortened life expectancy and has material basis in mutation in the SUMF1 gene that results in deficiency in multiple sulfatase enzymes.
Identifier: DOID:0050441
Synonyms: juvenile sulfatidoses; juvenile sulfatidosis; MSD; multiple sulfatase deficiencies; multiple sulfatase deficiency; multiple sulfatase deficiency disease
Parent terms: is a autosomal recessive disease; is a sphingolipidosis; is a Sulfatidosis
